Organism: Mus musculus
Source: Enrichr library MGI Mammalian Phenotype 2017
Set type: genes associated with a phenotype

Genes (9):
- Anxa9 (annexin A9)
- Avpr1a (arginine vasopressin receptor 1A)
- Cd22 (CD22 antigen)
- Gdi2 (GDP dissociation inhibitor 2)
- Nfkb2 (nuclear factor of kappa light polypeptide gene enhancer in B cells 2, p49/p100)
- Ptpn6 (protein tyrosine phosphatase, non-receptor type 6)
- Rorc (RAR-related orphan receptor gamma)
- Samsn1 (SAM domain, SH3 domain and nuclear localization signals, 1)
- Siglecg (sialic acid binding Ig-like lectin G)

Gene set: MP:0008167 increased B-1a cell number
